Organism: Homo sapiens
Source: Harmonizome dataset HMDB Metabolites of Enzymes
Set type: metabolite
Association: protein-metabolite associations by manual literature curation
Measurement: association by literature curation

Genes (19):
GSTA1 GSTA2 GSTA3 GSTA4 GSTA5 GSTK1 GSTM1 GSTM2 GSTM3 GSTM4 GSTM5 GSTO1 GSTO2 GSTP1 GSTT1 GSTT2B MGST1 MGST2 MGST3

Set: (1R)-Glutathionyl-(2R)-hydroxy-1,2-dihydronaphthalene
A peptide that has formula C20H25N3O7S. (Chemical Entities of Biological Interest Ontology, CHEBI_33993)
Link: http://www.hmdb.ca/metabolites/HMDB60299
